GO term: 2',3'-cyclic GMP-AMP synthase activity
Species: Homo sapiens
Database: Gene Ontology annotations
Description: Catalysis of the reaction: ATP + GTP = 2 diphosphate + cyclic G-P(2'-5')A-P(3'-5') (cyclic 2',3' GAMP).
Identifier: GO:0061501
Synonyms: 2',3' cyclic GMP-AMP synthase activity; 2',3' cyclic-GMP-AMP synthase activity; cyclic 2',3' GAMP synthase activity
Parent terms: is a cyclic GMP-AMP synthase activity
Aspect: molecular function
Evidence codes: EXP inferred from experiment; IBA biological aspect of ancestor; IDA direct assay; IEA electronic annotation; TAS traceable author statement

Genes annotated directly (1):
- CGAS (cyclic GMP-AMP synthase): enables, EXP PMID:23258412; IDA PMID:23258413; EXP PMID:23707061; EXP PMID:23722159; 23 more
